microRNA set: Foxo1
Species: Rattus norvegicus
Database: miEAA, miRTarBase mature

microRNAs (1):
rno-miR-19b-3p
